Organism: Homo sapiens
Source: Harmonizome dataset Sanger Dependency Map Cancer Cell Line Proteomics
Set type: cell line
Association: gene-cell line associations by differential expression of genes across cell lines
Measurement: protein expression by mass spectrometry

Higher abundance (98):
ABLIM3, ACBD3, ACTR10, AFAP1L2, AIFM2, ANK2, ATL2, AURKA, BAIAP2, BAK1, BCAT1, C1orf116, C2CD2, CCDC126, CCDC167, CENPE, CGN, CLTB, CRYBG3, DCPH1, DCUN1D1, DGKE, DHX16, DHX40, DNAJB2,
DOCK7, EHBP1, EIF1AD, ENDOD1, EZR, FDX1, FOXRED1, FXR2, G6PD, GCC2, GCLM, GLE1, GNAI3, GOLPH3, GPATCH1, GPATCH11, GSK3A, HOXC10, HTRA2, INF2, ITSN2, KRT74, LIMCH1, LOC100421265, LOC101929615,
LRCH4, MED29, MKI67, MOB4, MRI1, MYO18A, MYO6, NDUFAF7, NSUN2, PICALM, PIP4K2C, PRC1, PREB, RAB10, RAB11FIP5, RACGAP1, RAD9A, RALB, RBBP6, RBMS2, RNMT, RP2, RPP38, SATB1, SCOC,
SCYL1, SEC22B, SHQ1, SLC25A24, SLIT1, SNAP25, SPECC1, SPRYD4, STRN, TACC1, TCHHL1, THOC2, TJP1, TRIP4, TSLIG2, TTN, TXNRD1, UBE4A, VAMP7, VAPA, XPO7, YIPF6, ZNF185

Lower abundance (100):
UQCC3, EOGT, PRR14, CRIP1, ERGIC2, NT5DC3, GTSE1, BANP, LAT2, RBBP4, IVL, CFAP20, SBF1, NDUFB3, ABCD1, CFAP47, LZTFL1, PTBP2, SYNE3, MARCKSL1, PAPOLA, ECT2, CD55, BCAP29, LOC105376797,
MPPE1, PSMG1, ZC3H8, RNASEH2B, KRT2, RNPS1, PBRM1, MTCL1, CIROZ, LRRC37A5P, NHS, PIEZO1, NDUFB2, TSR3, CHUK, WWP2, NLRX1, UNC93B1, PGLS, S100A6, HID1, CHMP2B, PHPT1, PITPNA, IFI16,
NCK1, RPL36AP9, NFXL1, TMX4, NAPRT, BOLA1, TKFC, PEG10, NDUFA7, NLGN1, APIP, NUDT1, HSBP1, CHD8, COPS7B, CASP8, EVL, ELMO2, KNTC1, HNRNPA2B1, COXFA4, PYCARD, LRRK1, AMOT, BRCA2,
YY1, IGF2BP1, RPE, HNRNPC, UBXN7, UCK2, PRR12, RBM8A, MBTD1, SSX8P, ITIH3, GID8, SZRD1, RABEP2, SLC20A1, RAVER2, SCRN2, SF3B5, ADO, PFKL, DTNA, WDR62, STAG2, PHGDH, CNOT7

Gene list: TGBC1TKB
cell line derived from Biliary Tract Carcinoma Metastasis (Cell Model Passports, SIDM00252)
Link: https://cellmodelpassports.sanger.ac.uk/passports/SIDM00252
